Organism: Homo sapiens
Source: ChEA3 tissue library, heart
Content: genes co-expressed with the factor in samples of this tissue

Co-expressed genes (300):
PROKR1 WDHD1 NPM1 PPAT LIN28A SINHCAF TRIM71 CTSV CNTNAP2 KIF5C OTX2 PLPPR5 AUNIP CECR2 FANCD2 DEPDC1B MSH6 ACVR2B RAB39A DNA2 WNK3 HNRNPA1 CELSR3 HELLS SEMA3E
MTF2 OVOL2 UGT3A2 CHEK1 ST8SIA3 ZNF730 CDCA7 NELL2 MSANTD3-TMEFF1 GAD1 P3H2 ADGRV1 KCNK5 ORC1 MAP3K9 CENPH SYNDIG1L HAS2 SOX11 CAPN13 NLN ZNF695 PRTG FLVCR1 CCKBR
CEP72 NDC1 DBF4 PLCH1 FOXA3 INAVA CD24 ZIC3 RUBCNL SERINC5 PTPRZ1 TGIF1 PAICS PTPN13 FAM89A MIS18A MASTL CCDC138 CCDC34 ESRP1 FZD7 RP11-746P2.3 NUP205 NCAN MREG
SRSF7 FANCI CLDN19 FZD5 MCM10 GREB1L TMEM97 CDC25A NKAIN1 E2F5 NR6A1 ELOVL6 PPM1H TTLL4 RFWD3 TIMELESS PSKH2 DYDC2 FBXO5 NUDT10 STRBP FAM169A KEL DSG2 SET
LAMA1 CDC25C MSH2 RCN2 ZNF195 ITPRIPL1 HAUS1 SELENOV SEPTIN3 CSE1L ZNF649 DRAXIN DLGAP5 NLGN4X SKA3 NUP50 SCML2 CPLX2 JAKMIP2 USP27X TOX3 GINS1 TAC3 DSC2 SMARCC1
MND1 FOXJ1 NKX1-2 FGFR4 DSCC1 NCAPH HMGB3 ZNF93 NASP ZNF286A SMC3 RASSF10 RP11-520B13.8 CHST9 DTL KIAA1958 CDC6 PHF21B TESMIN FOXI3 GULP1 LRRN1 ZNF681 SPMIP5 GRIN2B
KDM1A SLC25A13 CPSF3 SKA1 CLCN5 CLVS2 PASK ZNF608 CENPU BNIP3P17 CENPV RPS6 PSIP1 RP11-40A7.2 APOC1 DISP3 RAB3C EPCAM LGR5 RMI2 RP5-862P8.2 STOX1 ZIK1 CSNK2A2 RAB17
EXO1 BLM LONRF1 CRYGN TCF20 ZNF92 NETO1 HIC2 BUB1B AGO1 VRTN CBX1 PSTPIP2 CORO2A HJURP NETO2 UNC5D KIF4A CDC7 XRCC5 RAD54L GMPS SALL1 LOC102724560 PALS2
RAD51AP1 PLK4 KDM2B STIL PROM1 NSUN7 PAQR8 KIF15 PRIM1 FBN3 PIMREG MAP7 GINS2 RAB25 SPAG5 HAUS6 MINAR1 CCDC77 L1TD1 LGR4 SRPK1 RPLP0 ZNF732 RCC2 FZD3
ZNF391 RAD51 RP11-255H23.2 MCM6 SNRPD1 SRSF12 HHIPL2 SUV39H2 CCNJ AMER3 ARHGAP19 SOHLH2 SKP2 KIT BRIP1 LIX1 CHD1L ZWILCH HASPIN KCNK12 CTD-2561J22.2 ESPL1 KCNH5 ZNF124 AC005307.3
TTF2 TAF4B USP51 TMPRSS2 NUP160 ABHD17B MYO19 MYCL STXBP5L SLC2A3 ZNF525 ESRP2 CDCA8 DDIAS SPOCK3 UMPS CDCA4 ZMYND8 BRD7 CHEK2 CCNB2 XRN2 SLC35F2 NONO RPL15
NUDT11 IGFBPL1 RDM1 TIGD4 RFC3 ADAMTS20 TDP1 ATOH1 PARD6B POLE SLC4A8 SLC35B4 ZGRF1 LINGO2 ZNF281 ZNF48 CDCA5 PCDH8 RPSA BORA MCM8 SALL2 FIRRM CCNB1 POLD3

Transcription factor: SALL4 (spalt like transcription factor 4)
